Organism: Homo sapiens
Source: Harmonizome dataset GO Biological Process Annotations 2025
Set type: biological process
Association: gene-biological process associations from curated gene annotations
Measurement: association by literature curation

Genes (363):
ABCA7, ACKR3, ADAM8, ADAM9, ADCYAP1, ADRA1A, ADRA1B, ADRA1D, ADRA2A, ADRA2B, ADRA2C, ADRB1, ADRB2, ADRB3, AGER, ALKAL1, ALKAL2, ALOX12B, ALOX15, ANGPT1, ANKRD6, APELA, APOE, APP, ARHGAP8,
ARL6IP5, ARRB1, ARRB2, AVPI1, AVPR1B, AXIN1, BCAR3, BIRC7, BMP2, BMP4, BMPER, BRAF, C5AR1, CALCR, CARD9, CARTPT, CAV2, CCDC88C, CCL19, CCL21, CCL3, CCM2, CCN2, CCR1, CCR7,
CD24, CD27, CD36, CD4, CD40, CD44, CD74, CD81, CHI3L1, CHRFAM7A, CIB1, CLEC7A, CRACR2A, CRIPTO3, CRKL, CSF1R, CX3CL1, CXCL17, DAB2IP, DDTL, DENND2B, DHX33, DIRAS1, DIRAS2, DKK1,
DRD1, DRD4, DRD5, DSC3, DSTYK, DUSP15, DUSP19, DUSP22, DVL2, DVL3, EDA2R, EDAR, EDN1, EDN3, EGF, EGFR, EIF2AK2, ELANE, EPGN, EPHA8, ERBB2, ERBB3, ERBB4, ERP29, EZH2,
F2R, F2RL1, FBXW7, FCGR2B, FCRL3, FERMT2, FFAR4, FGA, FGB, FGF1, FGF10, FGF13, FGF16, FGF17, FGF18, FGF19, FGF20, FGF21, FGF22, FGF23, FGF3, FGF4, FGF5, FGF6, FGF7,
FGF8, FGF9, FGFR1, FGFR2, FGFR3, FGFR4, FGG, FLT1, FLT3, FLT4, FPR2, FSHR, FZD10, FZD7, GADD45A, GADD45B, GADD45G, GAREM1, GAS6, GCNT2, GDF15, GDF6, GFRAL, GH1, GHR,
GHRL, GLIPR2, GPER1, GPNMB, GPR101, GPR183, GPR37, GPR37L1, GPR55, GRM4, GSDME, HAND2, HIPK2, HLA-DRB1, HMGB1, HRAS, HTR2A, HTR2B, HTR2C, IAPP, ICAM1, IGF1, IGF1R, IGF2, IGFBP6,
IL11, IL1B, IL26, IL34, IL6, IL6R, INAVA, INS, INSR, IQGAP1, JCAD, KDR, KIT, KLHDC10, KSR1, LAMTOR1, LAPTM5, LEP, LGALS9, LIF, LILRA5, LPAR1, LRRK2, LTBR, LYN,
MADD, MAP2K1, MAP2K7, MAP3K10, MAP3K11, MAP3K12, MAP3K4, MAP3K5, MAP4K1, MAP4K2, MAPK3, MAPK8IP1, MAPK8IP3, MAPKBP1, MARCO, MBIP, MEF2C, MFHAS1, MINK1, MOCOS, MPG, MST1R, MT3, MTURN, MYDGF,
MYOC, NAIP, NAMPT, NDRG4, NECAB2, NEK10, NOD2, NODAL, NOTCH1, NOTCH2, NPNT, NRG1, NRK, NRP1, NRXN1, NTF3, NTRK1, NTRK2, NTRK3, OPRM1, OR2AT4, P2RY1, P2RY6, PDCD10, PDE8A,
PDE8B, PDGFA, PDGFB, PDGFC, PDGFD, PDGFRA, PDGFRB, PECAM1, PELI2, PHB1, PHB2, PIK3CG, PIK3R5, PIK3R6, PJA2, PLA2G1B, PLA2G2A, PLA2G5, PLCB1, PLCG2, PPIA, PRKCA, PRKCZ, PRKD2, PRMT1,
PRXL2C, PTK2B, PTPN11, PTPN22, PTPRC, PTPRJ, PYCARD, RAMP3, RAP1A, RAPGEF2, RASGRP1, RASSF2, RELL1, RELL2, RET, RIPK1, RIT2, RNASE3, RNF13, ROBO1, ROCK1, ROCK2, RYK, S100A12, S100A7,
S100A9, SASH1, SCIMP, SDCBP, SEMA3A, SEMA4C, SEMA7A, SERPINF2, SH3RF1, SH3RF2, SH3RF3, SHC1, SLAMF1, SLC30A10, SLCO3A1, SOD1, SOS1, SOX2, SPHK1, SPI1, SPNS1, SPRY2, STK25, STK39, TAOK1,
TAOK2, TAOK3, TBX1, TEK, TENM1, TGFA, TGFB1, TGFB2, THBS1, THPO, TIPE3, TIRAP, TLR3, TLR4, TLR9, TMEM106A, TNF, TNFRSF11A, TNFRSF19, TNFSF11, TNIK, TPD52L1, TRAF4, TRAF7, TREM2,
TRIM5, UNC5CL, VEGFA, VEGFB, WNT16, WNT4, WNT5A, WNT7A, WNT7B, WWC1, XIAP, ZC3H12A, ZNF622

Set: positive regulation of MAPK cascade
Any process that activates or increases the frequency, rate or extent of signal transduction mediated by the MAPK cascade. (Gene Ontology, GO_0043410)
Link: http://amigo.geneontology.org/amigo/term/GO:0043410
